Structure: pronephric duct (part 3 of 3)
Species: Danio rerio
Database: Alliance of Genome Resources curated wild-type expression
Description: Duct of the embryonic kidney, present bilaterally ventral to the somites and leading to the cloacal chamber. Wingert et al. have suggested that the pronephric duct as described traditionally may consist of subregions which are analogous to portions of the tubule segment of mammalian and other fish nephrons.
Identifier: ZFA:0000150
Synonyms: pronephric ducts
Parent terms: is a anatomical entity; is a duct; part of pronephros
Child terms with annotated genes: pronephric duct opening (24); pronephric proximal convoluted tubule (41); pronephric proximal straight tubule (44); pronephric distal early tubule (30); posterior pronephric duct (18); pronephric distal late tubule (31)
Aspect: zebrafish anatomy

Genes expressed here, continued:
- pdia5: (Segmentation:26+ somites, RNA in situ); (Pharyngula:Prim-5, RNA in situ); 1 more
- pdss1: (Pharyngula:Prim-25, RNA in situ); (Segmentation:14-19 somites, RNA in situ); 4 more
- pdzk1: (Larval:Day 5, RNA in situ); (Hatching:Long-pec, RNA in situ); 10 more
- pdzrn3b: (Pharyngula:Prim-15, RNA in situ) PMID:22252497
- penkb: (Pharyngula:Prim-25, RNA in situ); (Hatching:Long-pec, RNA in situ); 5 more
- phc2a: (Segmentation:26+ somites, RNA in situ); (Segmentation:20-25 somites, RNA in situ); 1 more
- phlda1: (Pharyngula:Prim-25, RNA in situ); (Pharyngula:Prim-5, RNA in situ); 3 more
- pigh: (Segmentation:14-19 somites, RNA in situ)
- pih1d1: (Pharyngula:Prim-15, RNA in situ) PMID:29741156
- pih1d2: (Pharyngula:Prim-15, RNA in situ) PMID:29741156
- pik3r4: (Hatching:Long-pec, RNA in situ) PMID:27882921
- pip4k2ca: (Segmentation:20-25 somites, RNA in situ); (Pharyngula:High-pec, RNA in situ); 5 more
- pip5k1aa: (Pharyngula:Prim-5, RNA in situ) PMID:30321068
- pip5k1ab: (Pharyngula:Prim-5, RNA in situ) PMID:30321068
- pip5k1ca: (Pharyngula:Prim-5, RNA in situ) PMID:30321068
- pitpnc1b: (Pharyngula:Prim-25, RNA in situ); (Segmentation:26+ somites, RNA in situ); 5 more
- pkd2: (Hatching:Pec-fin, immunohistochemistry) PMID:16943304; (Hatching:Long-pec, immunohistochemistry) PMID:18417723; 8 more
- plcb3: (Segmentation:26+ somites, RNA in situ); (Segmentation:20-25 somites, RNA in situ); 1 more
- pllp: (Hatching:Long-pec, RNA in situ) PMID:25706235; (Larval:Protruding-mouth, RNA in situ) PMID:25706235
- pls1: (Hatching:Long-pec, RNA in situ); (Pharyngula:Prim-15, RNA in situ); 6 more
- pnp6: (Segmentation:14-19 somites, RNA in situ); (Segmentation:20-25 somites, RNA in situ); 4 more
- pomt2: (Pharyngula:Prim-15, RNA in situ) PMID:18632251
- ponzr1: (Hatching:Long-pec, RNA in situ) PMID:22274699; (Pharyngula:Prim-5, RNA in situ) PMID:22274699; 2 more
- postna: (Segmentation:26+ somites, RNA in situ); (Pharyngula:Prim-5, RNA in situ); 5 more
- pou3f3a: (Segmentation:20-25 somites, RNA in situ) PMID:21761484; (Segmentation:26+ somites, RNA in situ) PMID:21761484; 1 more
- pou3f3b: (Segmentation:20-25 somites, RNA in situ) PMID:21761484; (Segmentation:26+ somites, RNA in situ) PMID:21761484; 2 more
- ppargc1a: (Hatching:Long-pec, RNA in situ); (Segmentation:20-25 somites, RNA in situ); 9 more
- ppdpfb (pancreatic progenitor cell differentiation and proliferation factor b): (Segmentation:26+ somites, RNA in situ); (Pharyngula:Prim-5, RNA in situ); 3 more
- ppp1r1b: (Larval:Protruding-mouth, RNA in situ) PMID:27540357; (Larval:Day 4, RNA in situ) PMID:27540357; 2 more
- prdm16: (Pharyngula:Prim-5, RNA in situ) PMID:18231586
- prdx5: (Segmentation:26+ somites, RNA in situ); (Pharyngula:Prim-25, RNA in situ); 3 more
- prkaa1: (Hatching:Long-pec, RNA in situ); (Pharyngula:High-pec, RNA in situ); 6 more
- prkacab: (Segmentation:14-19 somites, RNA in situ)
- prkcba: (Segmentation:26+ somites, RNA in situ); (Pharyngula:Prim-5, RNA in situ); 1 more
- prkci: (Pharyngula:Prim-5, immunohistochemistry) PMID:17267448; (Hatching:Pec-fin, immunohistochemistry) PMID:17267448; 1 more
- prlra: (Pharyngula:Prim-5, RNA in situ) PMID:16339273
- prnprs3 (prion protein, related sequence 3): (Larval:Protruding-mouth, RNA in situ) PMID:15654888; (Hatching:Long-pec, RNA in situ) PMID:15654888
- prodh2: (Segmentation:14-19 somites, RNA in situ); (Segmentation:26+ somites, RNA in situ); 4 more
- prr15la: (Segmentation:20-25 somites, RNA in situ); (Pharyngula:High-pec, RNA in situ); 6 more
- prr7: (Pharyngula:Prim-25, RNA in situ) PMID:29038508
- prrx1b: (Segmentation:14-19 somites, RNA in situ) PMID:21674688; (Segmentation:20-25 somites, RNA in situ) PMID:21674688
- prxl2b: (Segmentation:20-25 somites, RNA in situ); (Segmentation:14-19 somites, RNA in situ); 2 more
- psap: (Pharyngula:High-pec, RNA in situ); (Hatching:Long-pec, RNA in situ)
- ptbp1b: (Segmentation:14-19 somites, RNA in situ)
- ptger2a: (Pharyngula:Prim-5, RNA in situ) PMID:34549801
- ptges3a: (Larval:Day 4, RNA in situ) PMID:15576635; (Hatching:Long-pec, immunohistochemistry) PMID:15576635
- ptgs1: (Pharyngula:Prim-5, RNA in situ) PMID:15936346
- ptmaa: (Larval:Day 4, RNA in situ) PMID:20012190; (Larval:Protruding-mouth, RNA in situ) PMID:20012190; 3 more
- ptmab: (Segmentation:20-25 somites, RNA in situ) PMID:18351673; (Pharyngula:Prim-5, RNA in situ) PMID:18351673
- ptpn2b (protein tyrosine phosphatase non-receptor type 2b): (Pharyngula:High-pec, RNA in situ); (Pharyngula:Prim-25, RNA in situ); 5 more
- pttg1ipb: (Segmentation:14-19 somites, RNA in situ); (Hatching:Long-pec, RNA in situ); 6 more
- pxna: (Pharyngula:Prim-15, RNA in situ) PMID:27806088
- qsox1: (Segmentation:26+ somites, RNA in situ); (Pharyngula:Prim-15, RNA in situ); 3 more
- rab11a: (Segmentation:20-25 somites, RNA in situ) PMID:31884948; (Pharyngula:Prim-5, RNA in situ) PMID:31884948; 1 more
- rab11ba: (Pharyngula:Prim-5, RNA in situ) PMID:31884948; (Segmentation:26+ somites, RNA in situ) PMID:31884948
- rab11bb: (Pharyngula:Prim-5, RNA in situ)
- rab20: (Segmentation:26+ somites, RNA in situ); (Segmentation:14-19 somites, RNA in situ); 4 more
- rab5b: (Pharyngula:Prim-15, RNA in situ); (Segmentation:20-25 somites, RNA in situ); 6 more
- ran: (Pharyngula:Prim-5, RNA in situ) PMID:30624971
- rasl11b: (Segmentation:20-25 somites, RNA in situ)
- rassf7b: (Pharyngula:Prim-15, RNA in situ); (Segmentation:14-19 somites, RNA in situ); 4 more
- rbpms2a: (Pharyngula:Prim-15, RNA in situ); (Hatching:Long-pec, RNA in situ); 5 more
- ret: (Segmentation:14-19 somites, RNA in situ) PMID:11237470; (Segmentation:20-25 somites, RNA in situ) PMID:11237470; 5 more
- rfx2: (Segmentation:14-19 somites, RNA in situ) PMID:17257056; (Segmentation:14-19 somites, RNA in situ) PMID:19011630; 13 more
- rgcc: (Segmentation:20-25 somites, RNA in situ); (Hatching:Long-pec, RNA in situ); 6 more
- rgs4: (Segmentation:20-25 somites, RNA in situ) PMID:23052218; (Segmentation:20-25 somites, RNA in situ); 10 more
- rhoab: (Hatching:Long-pec, RNA in situ) PMID:16019189; (Pharyngula:Prim-5, RNA in situ) PMID:16019189
- rhpn2: (Segmentation:14-19 somites, RNA in situ); (Segmentation:20-25 somites, RNA in situ); 4 more
- ribc2: (Segmentation:26+ somites, RNA in situ); (Segmentation:14-19 somites, RNA in situ); 2 more
- rlbp1b: (Pharyngula:Prim-25, RNA in situ); (Pharyngula:Prim-15, RNA in situ); 6 more
- rnf114: (Pharyngula:Prim-5, RNA in situ); (Segmentation:20-25 somites, RNA in situ); 3 more
- rnf128a: (Segmentation:20-25 somites, RNA in situ); (Segmentation:26+ somites, RNA in situ); 1 more
- rnpep: (Segmentation:14-19 somites, RNA in situ); (Pharyngula:Prim-5, RNA in situ); 2 more
- rp2: (Hatching:Long-pec, RNA in situ) PMID:26134862; (Larval:Protruding-mouth, RNA in situ) PMID:26134862; 2 more
- rps6ka3a: (Pharyngula:Prim-25, RNA in situ); (Hatching:Long-pec, RNA in situ); 6 more
- rrm1: (Hatching:Long-pec, RNA in situ); (Pharyngula:High-pec, RNA in situ)
- rsph1: (Segmentation:14-19 somites, RNA in situ); (Pharyngula:Prim-5, RNA in situ); 2 more
- rsph4a: (Segmentation:14-19 somites, RNA in situ) PMID:27687975
- rsph9: (Pharyngula:Prim-5, immunohistochemistry) PMID:27687975
- ruvbl2: (Larval:Day 4, immunohistochemistry) PMID:23858445; (Larval:Day 4, RNA in situ) PMID:23858445; 1 more
- sall1a: (Pharyngula:Prim-5, RNA in situ) PMID:12590351
- sall4: (Segmentation:20-25 somites, RNA in situ); (Pharyngula:Prim-5, RNA in situ); 3 more
- satb2: (Pharyngula:Prim-25, RNA in situ) PMID:21089028; (Pharyngula:High-pec, RNA in situ) PMID:21089028; 4 more
- saxo6: (Pharyngula:Prim-15, RNA in situ) PMID:27658201; (Hatching:Long-pec, RNA in situ) PMID:27658201; 1 more
- sb:cb1058: (Pharyngula:Prim-25, RNA in situ); (Segmentation:14-19 somites, RNA in situ); 3 more
- sb:cb11: (Pharyngula:High-pec, RNA in situ); (Hatching:Long-pec, RNA in situ); 5 more
- sb:cb113: (Segmentation:20-25 somites, RNA in situ); (Segmentation:26+ somites, RNA in situ); 1 more
- sb:cb176: (Segmentation:26+ somites, RNA in situ); (Pharyngula:Prim-15, RNA in situ); 4 more
- sb:cb234: (Segmentation:20-25 somites, RNA in situ); (Segmentation:14-19 somites, RNA in situ); 2 more
- sb:cb247: (Pharyngula:Prim-15, RNA in situ); (Pharyngula:Prim-25, RNA in situ); 4 more
- sb:cb258 (sb:cb258): (Segmentation:20-25 somites, RNA in situ); (Pharyngula:Prim-5, RNA in situ); 1 more
- sb:cb306: (Segmentation:20-25 somites, RNA in situ); (Segmentation:14-19 somites, RNA in situ); 3 more
- sb:cb544: (Segmentation:26+ somites, RNA in situ); (Pharyngula:Prim-5, RNA in situ); 2 more
- sb:cb631: (Segmentation:14-19 somites, RNA in situ); (Pharyngula:Prim-15, RNA in situ); 4 more
- sb:cb673: (Pharyngula:Prim-15, RNA in situ); (Segmentation:20-25 somites, RNA in situ); 4 more
- sb:cb68: (Segmentation:26+ somites, RNA in situ); (Segmentation:20-25 somites, RNA in situ); 1 more
- sb:cb878: (Segmentation:26+ somites, RNA in situ); (Hatching:Long-pec, RNA in situ); 5 more
- sb:cb919: (Segmentation:20-25 somites, RNA in situ); (Pharyngula:Prim-25, RNA in situ); 6 more
- sb:eu1555: (Pharyngula:Prim-25, RNA in situ); (Segmentation:20-25 somites, RNA in situ); 6 more
- scn1bb: (Pharyngula:Prim-5, immunohistochemistry) PMID:19020043
- sdha: (Segmentation:26+ somites, RNA in situ); (Pharyngula:Prim-15, RNA in situ); 4 more
- sdhb: (Segmentation:20-25 somites, RNA in situ); (Segmentation:26+ somites, RNA in situ); 1 more
- selenop: (Pharyngula:Prim-15, RNA in situ); (Segmentation:26+ somites, RNA in situ); 3 more
- selenow1: (Hatching:Long-pec, RNA in situ); (Pharyngula:Prim-5, RNA in situ); 5 more
- sema3h: (Segmentation:26+ somites, RNA in situ) PMID:15939377
- sephs3: (Pharyngula:Prim-5, RNA in situ); (Segmentation:20-25 somites, RNA in situ); 5 more
- septin10: (Larval:Protruding-mouth, RNA in situ) PMID:39672481; (Pharyngula:Prim-5, RNA in situ) PMID:39672481; 2 more
- septin12 (septin 12): (Hatching:Long-pec, RNA in situ) PMID:39672481; (Larval:Day 4, RNA in situ) PMID:39672481; 2 more
- septin6: (Hatching:Long-pec, RNA in situ) PMID:24469395; (Pharyngula:Prim-15, RNA in situ) PMID:24469395
- serinc2 (serine incorporator 2): (Pharyngula:Prim-15, RNA in situ); (Segmentation:14-19 somites, RNA in situ); 4 more
- sesn1: (Segmentation:20-25 somites, RNA in situ); (Pharyngula:Prim-25, RNA in situ); 5 more
- sfrp1a: (Segmentation:14-19 somites, RNA in situ) PMID:16545988
- sfrp1b: (Pharyngula:Prim-5, RNA in situ) PMID:16545988
- sfxn1: (Segmentation:26+ somites, RNA in situ); (Pharyngula:Prim-5, RNA in situ); 1 more
- sgk1: (Pharyngula:Prim-25, RNA in situ); (Pharyngula:Prim-5, RNA in situ); 6 more
- sh3gl1a: (Pharyngula:Prim-5, RNA in situ); (Pharyngula:Prim-15, RNA in situ); 3 more
- si:ch211-153b23.5 (si:ch211-153b23.5): (Pharyngula:High-pec, RNA in situ); (Pharyngula:Prim-5, RNA in situ); 5 more
- si:ch211-198j3.1: (Segmentation:14-19 somites, RNA in situ)
- si:ch211-202p1.5: (Segmentation:26+ somites, RNA in situ); (Pharyngula:Prim-5, RNA in situ); 2 more
- si:ch73-141c7.1: (Pharyngula:Prim-15, RNA in situ); (Pharyngula:Prim-25, RNA in situ)
- si:dkey-112a7.4: (Pharyngula:Prim-25, RNA in situ); (Segmentation:20-25 somites, RNA in situ); 6 more
- si:dkey-11f4.16: (Pharyngula:Prim-5, immunohistochemistry) PMID:18296487; (Hatching:Long-pec, immunohistochemistry) PMID:18296487
- si:dkey-13a21.4: (Segmentation:20-25 somites, RNA in situ); (Pharyngula:Prim-5, RNA in situ); 1 more
- si:dkey-172h23.2: (Segmentation:14-19 somites, RNA in situ)
- si:dkey-222f8.3: (Pharyngula:Prim-5, RNA in situ); (Segmentation:26+ somites, RNA in situ); 3 more
- si:dkey-239d21.1: (Pharyngula:Prim-25, RNA in situ); (Segmentation:14-19 somites, RNA in situ); 6 more
- si:dkey-56m19.5 (si:dkey-56m19.5): (Pharyngula:Prim-15, RNA in situ); (Segmentation:20-25 somites, RNA in situ); 3 more
- siae: (Pharyngula:Prim-5, RNA in situ) PMID:28922741
- sigirr: (Segmentation:26+ somites, RNA in situ); (Pharyngula:Prim-5, RNA in situ); 2 more
- sim1a: (Pharyngula:Prim-5, RNA in situ) PMID:14718644
- slc12a3: (Larval:Protruding-mouth, RNA in situ) PMID:26157348; (Segmentation:26+ somites, RNA in situ); 10 more
- slc13a1 (solute carrier family 13 member 1): (Pharyngula:Prim-25, RNA in situ); (Pharyngula:Prim-15, RNA in situ); 2 more
- slc18b1: (Pharyngula:Prim-5, RNA in situ); (Segmentation:26+ somites, RNA in situ); 1 more
- slc20a1a: (Pharyngula:High-pec, RNA in situ); (Pharyngula:Prim-25, RNA in situ); 10 more
- slc22a7b.1: (Larval:Day 5, RNA in situ)
- slc25a12: (Segmentation:14-19 somites, RNA in situ); (Pharyngula:Prim-5, RNA in situ); 4 more
- slc25a3a: (Pharyngula:Prim-5, RNA in situ); (Segmentation:20-25 somites, RNA in situ); 3 more
- slc26a1: (Segmentation:20-25 somites, RNA in situ) PMID:16574097; (Segmentation:20-25 somites, RNA in situ); 8 more
- slc2a1a (solute carrier family 2 member 1a): (Segmentation:14-19 somites, RNA in situ) PMID:16543226; (Segmentation:14-19 somites, RNA in situ) PMID:31188030; 2 more
- slc2a1l: (Larval:Protruding-mouth, RNA in situ) PMID:19458281
- slc2a2: (Segmentation:14-19 somites, RNA in situ) PMID:31188030; (Pharyngula:Prim-5, RNA in situ) PMID:25294126; 1 more
- slc2a8: (Segmentation:20-25 somites, RNA in situ); (Segmentation:14-19 somites, RNA in situ); 4 more
- slc30a7: (Segmentation:14-19 somites, RNA in situ)
- slc38a5b: (Segmentation:20-25 somites, RNA in situ); (Pharyngula:Prim-5, RNA in situ); 1 more
- slc44a4: (Segmentation:26+ somites, RNA in situ); (Pharyngula:Prim-5, RNA in situ); 1 more
- slc4a2a: (Larval:Protruding-mouth, RNA in situ) PMID:15914778; (Pharyngula:Prim-5, RNA in situ) PMID:15914778; 23 more
- slc4a4a: (Segmentation:14-19 somites, RNA in situ) PMID:16531124; (Pharyngula:Prim-5, RNA in situ) PMID:31188030; 3 more
- slc4a5b: (Segmentation:26+ somites, RNA in situ); (Pharyngula:Prim-5, RNA in situ); 1 more
- slc5a1: (Pharyngula:High-pec, RNA in situ); (Pharyngula:Prim-25, RNA in situ); 2 more
- slc5a9: (Segmentation:14-19 somites, RNA in situ) PMID:31188030
- slc60a1b: (Pharyngula:Prim-15, RNA in situ); (Pharyngula:Prim-25, RNA in situ); 6 more
- slc6a19b (solute carrier family 6 member 19b): (Pharyngula:Prim-5, RNA in situ); (Pharyngula:High-pec, RNA in situ); 5 more
- slc6a6b: (Pharyngula:High-pec, RNA in situ) PMID:18407297
- slc7a1a: (Larval:Day 5, RNA in situ) PMID:32980952; (Larval:Protruding-mouth, RNA in situ) PMID:32980952; 1 more
- smarca2: (Segmentation:14-19 somites, RNA in situ); (Pharyngula:Prim-5, RNA in situ); 4 more
- sntb1: (Pharyngula:Prim-25, RNA in situ); (Segmentation:26+ somites, RNA in situ); 3 more
- sod2: (Pharyngula:Prim-25, RNA in situ); (Pharyngula:Prim-15, RNA in situ)
- soul2: (Segmentation:20-25 somites, RNA in situ); (Pharyngula:Prim-15, RNA in situ); 7 more
- soul4: (Pharyngula:Prim-25, RNA in situ) PMID:21440679; (Pharyngula:Prim-5, RNA in situ) PMID:21440679
- spag6: (Pharyngula:Prim-5, RNA in situ); (Pharyngula:Prim-15, RNA in situ); 5 more
- spata18: (Segmentation:20-25 somites, RNA in situ); (Hatching:Long-pec, RNA in situ); 6 more
- spata2: (Larval:Day 5, RNA in situ) PMID:17486545
- spata4 (spermatogenesis associated 4): (Pharyngula:Prim-15, RNA in situ); (Segmentation:14-19 somites, RNA in situ); 4 more
- spint1a (serine peptidase inhibitor, Kunitz type 1 a): (Segmentation:20-25 somites, RNA in situ); (Segmentation:26+ somites, RNA in situ); 2 more
- spint2: (Pharyngula:Prim-5, RNA in situ) PMID:33826923; (Larval:Day 4, RNA in situ) PMID:33826923
- sptlc3 (serine palmitoyltransferase, long chain base subunit 3): (Pharyngula:Prim-5, RNA in situ); (Segmentation:14-19 somites, RNA in situ); 2 more
- sri: (Segmentation:26+ somites, RNA in situ); (Pharyngula:Prim-5, RNA in situ); 1 more
- st3gal7: (Pharyngula:Prim-5, RNA in situ) PMID:19542236; (Pharyngula:Prim-25, RNA in situ)
- st8sia6: (Pharyngula:Prim-25, RNA in situ) PMID:30709055
- stc1l: (Pharyngula:Prim-5, RNA in situ) PMID:34666023; (Pharyngula:Prim-15, RNA in situ) PMID:34666023; 1 more
- stm: (Segmentation:14-19 somites, RNA in situ); (Segmentation:20-25 somites, RNA in situ); 2 more
- stmn2b: (Segmentation:14-19 somites, RNA in situ)
- stx16: (Hatching:Long-pec, RNA in situ) PMID:23626741
- suclg2: (Segmentation:20-25 somites, RNA in situ); (Hatching:Long-pec, RNA in situ); 5 more
- sulf1: (Pharyngula:Prim-5, RNA in situ) PMID:20981828; (Segmentation:20-25 somites, RNA in situ) PMID:20981828; 1 more
- sulf2a: (Hatching:Pec-fin, RNA in situ) PMID:20981828
- sulf2b: (Pharyngula:Prim-5, RNA in situ) PMID:20981828; (Segmentation:20-25 somites, RNA in situ) PMID:20981828; 1 more
- swap70b: (Segmentation:20-25 somites, RNA in situ) PMID:21875669
- sypl2a: (Pharyngula:Prim-25, RNA in situ); (Hatching:Long-pec, RNA in situ); 6 more
- tacc2: (Segmentation:20-25 somites, RNA in situ); (Pharyngula:Prim-15, RNA in situ); 3 more
- tagln3b: (Segmentation:14-19 somites, RNA in situ); (Pharyngula:Prim-25, RNA in situ); 1 more
- tbc1d4: (Pharyngula:Prim-5, RNA in situ); (Segmentation:20-25 somites, RNA in situ); 4 more
- tbx2a: (Segmentation:10-13 somites, RNA in situ) PMID:24130849; (Segmentation:26+ somites, RNA in situ) PMID:30575756; 2 more
- tbx2b: (Segmentation:26+ somites, RNA in situ) PMID:10664151; (Segmentation:26+ somites, RNA in situ) PMID:30575756; 2 more
- tekt1: (Pharyngula:Prim-15, RNA in situ); (Pharyngula:Prim-25, RNA in situ); 4 more
- tekt2: (Pharyngula:Prim-15, RNA in situ); (Segmentation:26+ somites, RNA in situ); 6 more
- tfap2a: (Pharyngula:Prim-5, RNA in situ); (Segmentation:14-19 somites, RNA in situ); 3 more
- tfap2b: (Segmentation:14-19 somites, RNA in situ) PMID:15944192
- tfb2m: (Pharyngula:Prim-5, RNA in situ); (Segmentation:26+ somites, RNA in situ); 3 more
- thraa (thyroid hormone receptor alpha a): (Pharyngula:Prim-5, RNA in situ) PMID:26802880
- tjp1a: (Hatching:Pec-fin, immunohistochemistry) PMID:17267448; (Larval:Day 4, RNA in situ) PMID:17632043; 2 more
- tjp1b: (Hatching:Long-pec, RNA in situ) PMID:17632043; (Segmentation:14-19 somites, RNA in situ) PMID:17632043; 1 more
- tjp2a: (Larval:Day 4, RNA in situ) PMID:17632043; (Hatching:Long-pec, RNA in situ) PMID:17632043; 1 more
- tjp2b: (Segmentation:14-19 somites, RNA in situ) PMID:17632043; (Larval:Day 4, RNA in situ) PMID:17632043; 5 more
- tjp3 (tight junction protein 3): (Hatching:Long-pec, RNA in situ) PMID:17632043; (Hatching:Long-pec, RNA in situ); 8 more
- tlr9: (Segmentation:20-25 somites, RNA in situ); (Pharyngula:Prim-5, RNA in situ); 2 more
- tmem161b (transmembrane protein 161B): (Segmentation:26+ somites, RNA in situ); (Segmentation:14-19 somites, RNA in situ); 3 more
- tmem184a: (Segmentation:14-19 somites, RNA in situ); (Pharyngula:Prim-5, RNA in situ); 2 more
- tnfaip8l3: (Segmentation:14-19 somites, RNA in situ); (Pharyngula:Prim-15, RNA in situ); 6 more
- tnfrsf1a: (Pharyngula:Prim-5, RNA in situ) PMID:16888647; (Hatching:Long-pec, RNA in situ) PMID:16888647
- tnfrsf21: (Pharyngula:Prim-15, RNA in situ) PMID:16888647
- tp73: (Pharyngula:Prim-5, RNA in situ) PMID:15529176; (Pharyngula:Prim-5, RNA in situ) PMID:14659876
- tpi1b: (Segmentation:26+ somites, RNA in situ); (Pharyngula:Prim-5, RNA in situ); 1 more
- tppp3: (Pharyngula:Prim-5, RNA in situ); (Pharyngula:Prim-25, RNA in situ); 3 more
- tpte: (Pharyngula:Prim-15, RNA in situ); (Pharyngula:Prim-5, RNA in situ); 4 more
- trip11: (Pharyngula:Prim-5, RNA in situ) PMID:36459505; (Pharyngula:Prim-5, RNA in situ); 2 more
- trpm7: (Pharyngula:Prim-15, RNA in situ); (Hatching:Long-pec, RNA in situ); 7 more
- trpv4: (Pharyngula:Prim-15, RNA in situ) PMID:17161658; (Pharyngula:Prim-25, RNA in situ) PMID:17161658
- tsc1a: (Hatching:Long-pec, immunohistochemistry) PMID:19008302; (Pharyngula:Prim-5, immunohistochemistry) PMID:19008302
- tsc22d1: (Hatching:Long-pec, RNA in situ); (Segmentation:20-25 somites, RNA in situ); 6 more
- tspan34b: (Segmentation:14-19 somites, RNA in situ); (Pharyngula:Prim-15, RNA in situ); 6 more
- ttc21b: (Segmentation:26+ somites, RNA in situ); (Segmentation:14-19 somites, RNA in situ); 2 more
- tubb4ba: (Segmentation:26+ somites, RNA in situ); (Pharyngula:High-pec, RNA in situ); 6 more
- tube1: (Segmentation:14-19 somites, RNA in situ); (Pharyngula:Prim-5, RNA in situ); 2 more
- twist1a: (Segmentation:20-25 somites, RNA in situ) PMID:17567594; (Segmentation:20-25 somites, RNA in situ) PMID:17685477; 2 more
- txnipa: (Pharyngula:Prim-25, RNA in situ); (Segmentation:14-19 somites, RNA in situ); 4 more
- ugp2b: (Pharyngula:Prim-15, RNA in situ); (Segmentation:26+ somites, RNA in situ); 3 more
- unc119a2: (Segmentation:14-19 somites, RNA in situ) PMID:31055152; (Pharyngula:Prim-5, RNA in situ) PMID:31055152
- unc119b: (Pharyngula:Prim-5, RNA in situ) PMID:31055152; (Segmentation:14-19 somites, RNA in situ) PMID:31055152
- unc5b: (Hatching:Long-pec, RNA in situ) PMID:17708418
- uncx4.1: (Pharyngula:Prim-15, RNA in situ) PMID:31193955
- upb1: (Segmentation:26+ somites, RNA in situ); (Segmentation:20-25 somites, RNA in situ); 5 more
- upk1a: (Larval:Day 5, RNA in situ) PMID:37293698
- uqcrb: (Pharyngula:Prim-5, RNA in situ); (Segmentation:20-25 somites, RNA in situ); 1 more
- utrn: (Segmentation:14-19 somites, RNA in situ) PMID:18042440; (Segmentation:10-13 somites, RNA in situ) PMID:18042440; 3 more
- vamp8: (Segmentation:26+ somites, RNA in situ); (Segmentation:20-25 somites, RNA in situ); 1 more
- vdrb: (Segmentation:26+ somites, RNA in situ); (Segmentation:20-25 somites, RNA in situ); 1 more
- vgll4l: (Pharyngula:Prim-5, RNA in situ); (Pharyngula:Prim-5, RNA in situ) PMID:23559552; 7 more
- vldlr (very low density lipoprotein receptor): (Pharyngula:Prim-5, RNA in situ); (Pharyngula:Prim-15, RNA in situ); 4 more
- vps28: (Pharyngula:Prim-5, RNA in situ) PMID:30624971
- wdr44: (Hatching:Long-pec, RNA in situ) PMID:38191484
- wnt9a (wingless-type MMTV integration site family, member 9A): (Hatching:Pec-fin, RNA in situ) PMID:20566374; (Larval:Day 4, RNA in situ) PMID:20566374; 1 more
- wt1a: (Segmentation:14-19 somites, RNA in situ); (Hatching:Long-pec, RNA in situ) PMID:35087838; 2 more
- wu:fb18c05: (Segmentation:14-19 somites, RNA in situ); (Segmentation:20-25 somites, RNA in situ)
- wu:fc23b05: (Larval:Protruding-mouth, RNA in situ); (Larval:Day 5, RNA in situ); 3 more
- wu:fj67h05: (Pharyngula:Prim-5, RNA in situ) PMID:16999953
- xirp2a: (Pharyngula:Prim-5, RNA in situ); (Pharyngula:Prim-5, RNA in situ) PMID:17123513; 5 more
- xrcc5: (Pharyngula:Prim-5, RNA in situ) PMID:15914672
- yap1: (Larval:Protruding-mouth, RNA in situ) PMID:26157348; (Pharyngula:Prim-5, RNA in situ) PMID:26157348; 1 more
- ypel3: (Pharyngula:Prim-15, RNA in situ); (Pharyngula:High-pec, RNA in situ); 5 more
- zbtb10: (Pharyngula:High-pec, RNA in situ); (Segmentation:26+ somites, RNA in situ); 6 more
- zbtb16a: (Pharyngula:Prim-25, RNA in situ); (Pharyngula:Prim-15, RNA in situ)
- zbtb16b: (Pharyngula:Prim-15, RNA in situ) PMID:26719025
- zfp36l1a: (Pharyngula:Prim-5, RNA in situ)
- zgc:101040: (Segmentation:26+ somites, RNA in situ); (Pharyngula:High-pec, RNA in situ); 5 more
- zgc:112052: (Segmentation:20-25 somites, RNA in situ); (Pharyngula:Prim-5, RNA in situ); 1 more
- zgc:136493: (Pharyngula:High-pec, RNA in situ); (Segmentation:20-25 somites, RNA in situ); 5 more
- zgc:64022: (Segmentation:26+ somites, RNA in situ); (Pharyngula:Prim-5, RNA in situ); 4 more
- zgc:77614: (Segmentation:14-19 somites, RNA in situ)
- zgc:91850: (Pharyngula:Prim-5, RNA in situ); (Pharyngula:Prim-15, RNA in situ); 4 more
- zmynd10: (Pharyngula:Prim-25, RNA in situ); (Pharyngula:Prim-15, RNA in situ); 4 more

Further genes annotated to more specific terms (39):
cldne idh2 kcnj8 hoxc13b kcnj16a id:ibd5098 kcnj6 ar isl1a slc39a14 slc3a1 iqgap2 glulb evx1 hoxa13b slc12a1 abcc6b.1 bmper itgb1b.1 slc7a9 st3gal4 clcn2b mafa aqp8b wu:fq20e08
pacsin2 tfeb stc1 s100v2 slc5a2 mafba trpm4a bmpr2b myh9a fosab slc26a2 kif17 ctps1a id:ibd5045
